Organism: Caenorhabditis elegans
Source: WormEnrichr library Coexpression Predicted GO Molecular Function 2018
Set type: genes predicted for the term from their co-expression with genes already linked to it

Genes (118):
eel-1, lin-41, sma-9, egl-19, wnk-1, zfp-1, zyg-8, phkg-1, clk-2, skn-1, rpm-1, tat-5, larp-1, lgl-1, pifk-1A, ark-1, dkf-2, gck-4, mlk-1, tbc-14, phkb-1, rin-1, pac-1, gem-1, set-16,
unc-11, slo-1, max-2, vps-15, vab-10, dhhc-8, pezo-1, zyg-9, cyld-1, hif-1, pkc-1, spk-1, unc-14, pcf-11, hmp-1, madd-2, dgk-1, let-526, rga-9, tbc-17, tag-77, daf-4, vps-54, che-3, vab-1,
T04C9.1, etr-1, B0198.3, magi-1, rskn-1, ptc-1, daf-8, hipr-1, pitp-1, hda-4, ubr-4, tbc-9, phka-1, nhl-2, daf-2, unc-16, hpo-11, lin-17, unc-116, mel-11, dnbp-1, ssl-1, mnk-1, syd-1, klc-2,
csk-1, lrk-1, kdin-1, Y54E2A.4, syd-2, ced-5, hgap-2, snx-27, mca-3, lat-1, plx-1, unc-13, unc-2, plc-1, tub-2, eat-6, jnk-1, egl-27, smg-1, lpin-1, kin-4, ptp-3, dyn-1, klp-4, gon-2,
cbp-1, rsks-1, unc-53, unc-73, sam-10, lin-14, dep-1, daf-19, unc-68, cmtr-1, rgl-1, zfh-2, camt-1, par-1, par-3, aex-3, mrp-6, pmr-1

Gene set: phosphatase binding (GO:0019902)
